Organism: Homo sapiens
Source: DSigDB
Evidence: PubChem bioassay activity

Targets (11):
- CHRM1 (cholinergic receptor muscarinic 1)
- TACC3 (transforming acidic coiled-coil containing protein 3)
- MAPT (microtubule associated protein tau): Potency 28.1838 uM
- BAZ2B (bromodomain adjacent to zinc finger domain 2B): Potency 31.6228 uM
- EHMT2 (euchromatic histone lysine methyltransferase 2): Potency 22.3872 uM; Potency 50.1187 uM
- VDR (vitamin D receptor): Potency 14.1254 uM
- PRMT1 (protein arginine methyltransferase 1)
- GLS (glutaminase): Potency 11.2202 uM
- PLK1 (polo like kinase 1): Potency 26.6795 uM
- ARNT (aryl hydrocarbon receptor nuclear translocator)
- CTDSP1 (CTD small phosphatase 1): IC50 7.184 uM

Compound: cefaclor
